Organism: Mus musculus
Source: RegNetwork

Targets (246):
Bst1, Lrch4, Fezf2, Ap5s1, Epo, Ggn, Aldoc, Phf23, Tesmin, Etv3, Hif3a, Gli3, Szrd1, Tut4, Mrps2, Itch, Arf6, Rfx2, Tfec, Dnaaf8, Trim3, Basp1, Vsig4, Ywhah, Pum2,
Ubap1, Timm50, Izumo1r, Nme4, Ubl7, Map2k3, Zfp865, Zpld2, Med13, Lsm3, Bacc1, Dapl1, Pip5kl1, Tmc2, Cdk16, Lhfpl4, Col1a1, Aamp, Serf2, Fzd3, Slc6a19os, Ptprf, Slc39a9, Crisp4, Dop1b,
Bag1, Itga9, Eya4, Usf2, Scamp5, 9030619P08Rik, Bsdc1, Hsd3b4, Hand2, Nfatc4, Rasgef1c, Vps8, Map3k11, Cpeb2, Fancd2os, Znrf3, Fbxl7, Apbb3, Lcn4, Chtf8, Sptbn2, Exosc5, Gbx2, Stx1b, Tmem176b,
Cyc1, Glcci1, Pigo, Prss16, Aknaos, Sla2, Ppp1r1b, Cracd, Nnat, Ddx54, Vps25, Exoc6b, Ddx1, Ablim3, Afm, Ulk3, Slc35a1, Slc33a1, Taok2, Creb5, B2m, Aqp9, Wfdc6a, Slc6a9, Nebl,
Bpifb4, Bcl3, Kdm6a, Mettl9, Neurl1b, Akt1s1, Kdm2a, Pan3, Gale, Tecta, Fkbp15, Tex264, Pcm1, Krt4, Dlgap3, Vash1, Atp6v1e2, Onecut2, Kcnj10, Klc2, Uba1, Sox2, Irf2bp1, Kif5a, Ss18l2,
A230051N06Rik, Slc17a7, Ddx4, Tmem108, Dst, Patz1, Nsd1, Lcn10, Gcn1, Smim41, Ntf3, Zswim3, Gprc5d, Jazf1, Zfp385a, Prrg3, Cask, Pcp4l1, Lcorl, Eva1c, Doc2a, Bgn, Gnb2, H13, Ltap1,
Alpl, Xkr7, Tm9sf4, Zfhx2, Usp5, Slc39a14, Gm5458, Tpp1, Ephb3, Wfdc6b, Pianp, Dcbld1, Pprc1, Pdap1, Hmgn2, Arhgef40, Foxi2, Dmbx1, Dtnb, Gprasp1, Tex261, Aptx, Cd247, Tcerg1, Nrp2,
Adgrb1, Atp6v0d1, Dmwd, Dnd1, Nr6a1, Mpz, Prl7b1, Gipc1, Nherf2, Adap2, Zcchc12, Gpbp1l1, Cacnb3, St8sia5, Col4a6, Nlgn2, Cnih2, Gripap1, Zbtb20, B3gnt8, Capn13, Prkcb, Acd, Dock1, Csnk1g1,
Eif6, Itga5, Setd7, Mnt, Marchf3, Bcl11a, Hivep3, Kdm6b, Desi1, Rgs1, Fndc4, Ngfr, Rbm4b, Yod1, Pogk, Foxp4, Add2, Foxn3, Chd3, Vsig8, Plch2, Cndp1, Acaa2, Kctd21, Sri,
Mrpl49, Raf1, Cish, Zfp593, Ccl4, Dhrs1, Lbx2, Lhx6, Cenpn, Rapgefl1, Pm20d1, Men1, Mrps33, Grm3, Pkp1, Tceanc2, Ltf, Pten, Syde1, Ilf3, Lrp5

Regulator: mmu-miR-296-3p
